# interleukin-1 receptor complex

Organism: Homo sapiens
Source: Harmonizome dataset COMPARTMENTS Text-mining Protein Localization Evidence Scores
Set type: cellular component
Association: protein-cellular component associations from automated text-mining of biomedical literature
Measurement: association by text-mining

A protein complex that binds interleukin-1; comprises an alpha and a beta subunit. (Gene Ontology, GO_0045323)

Genes (29):
IL1RAP IRAK4 IL1R1 MYD88 IRAK1 TRAF6 PELI1 IL18R1 FREM1 SIGIRR IL33R FRAS1 IL18BP IRAK2 IL1R2 IL1A TOLLIP TAB1 TLR4 CARD17P SRRM2 IL1B JUN TRADD TLR1
TLR2 MAPK8 TLR7 NDUFAB1
